Organism: Homo sapiens
Source: ChEA3 tissue library, urinary
Content: genes co-expressed with the factor in samples of this tissue

Co-expressed genes (300):
NR0B2, NMRK2, GPR143, SST, MSC, PLK5, ZYG11AP1, ADGRB1, OR4A47, TNFRSF14, TM4SF19, HSPA5, PLA1A, F10, CLCN7, RBCK1, MAFG, PHF1, RP11-309L24.4, NFKB2, G0S2, CD63, FAM133A, WBP2, RAB24,
ERP29, VEGFB, RP11-269M20.2, SCRT1, PPP1R15A, PFDN2, VPS28, YJU2B, TFE3, SPON2, MYO7B, FAM124A, APBB3, SPX, NT5C, PFDN5, SLC51B, FKBP2, GADD45A, NAB2, SQSTM1, RELB, CRELD1, MTNR1B, DTX3,
SS18L1, CIAO2B, WBP4, CATSPERG, COX5B, SULT1C2, CARD19, TPRA1, GGT7, PRKAG2, IGFN1, FGFR4, CWC25, GRINA, FAM156B, COX6A1, NSUN5P2, TRIM63, ZFAND2A, NAT9, INAFM1, MAP1LC3A, B3GAT3, CHMP2A, ANGPTL4,
NDUFB9, SELENOK, UQCRB, OR4R2P, SCGB1D2, ACHE, CEBPB, C11orf68, CCDC12, CUTA, NUAK2, TMEM208, ZFPL1, TRIB3, SDR39U1, ZFAND2B, RFNG, KCNIP3, GLI4, SAP30BP, UBXN11, SERTAD3, RP4-669L17.8, WHRN, UBXN1,
TAF10, TNFSF9, DXO, COX4I1, DEDD2, ATP5MG, FAM24B, NDUFA12, GDI1, CFAP61, TTLL6, SLC3A2, PCSK4, TAFAZZIN, NFIL3, MAP1LC3B, ARL4D, GPR108, ATG4B, ARFGAP1, FLOT1, BCL3, HCFC1R1, NDUFA6, EDF1,
HKDC1, COX6C, DNAJB11, TMEM259, RP11-231C14.4, SPSB3, BLOC1S1, POLR2J, EMC7, TGIF2LX, SERPINA7, EIF3K, RUSF1, MT-ND1, MRPS36P5, COX6B1, TMEM9, GADD45B, C1QTNF12, LRRC75B, EMP3, CCDC107, BUD23, ANKRD30BP1, WASH3P,
PER1, CTD-2160D9.1, CTSA, DRAP1, CCS, ATP6V0B, CRMP1, CTD-2192J16.22, TMEM158, RPLP1, FO538757.1, C20orf96, ZFYVE27, UPP1, ALKBH7, COA3, RP11-747E23.1, QTRT1, MIIP, SNRPGP16, ERF, SGK2, RP11-430K21.2, BRDTP1, ATP5MC2,
PSME2, ENTPD6, OR4A16, RPL28, UCKL1, TSPAN4, OR4A11P, DYNLRB1, HSPA6, CDK5RAP3, SPSB2, WDR13, TSSC4, GOT1, AUP1, NDUFB4, ZCRB1, IFRD1, OSER1, RP9, MRPL50P1, FLYWCH2, NR4A1, RARA, FJX1,
JMJD6, FGF17, CTC-260F20.3, XXBAC-BCX105D18.9, RP9P, SIRT3, ATP5F1E, SLC39A13, METTL26, MANF, STARD3, CDK11A, WASH7P, MEF2B, BGLAP, RPS6P8, PHPT1, AL513523.1, AL513523.2, HERPUD1, NAPA, ATRAID, MSRB2, ADM, AIP,
NDUFS8, RNF181, SRSF1P1, BUD31, VASN, TUBG2, GDF15, RPS26, GEMIN8, PCBD1, COXFA4, ARID5A, TMEM14C, RP11-420O16.2, E2F6P4, RP4-583P15.15, PYGB, NPEPL1, HDGFL1, UBAP1, DNM1, IFI30, YJEFN3, ATXN7L2, ELOB,
SDF2, PRKRIP1, SEMA3B, STX5, UQCRQ, UXT, CUEDC2, MS4A13, HCG4B, RHOT2, BSCL2, GPR3, NFKBIE, NDUFS3, PRAF2, LURAP1L, SH3GL1P3, TM4SF19-DYNLT2B, OAF, CSNK2B, SNRPB2, VKORC1, RASSF1, CLASRP, LYSET,
NPIPB11, UQCR11, DDAH2, MRPL21, IGSF8, ATF3, SERTAD1, OR4A46P, ROBO3, RTL8C, SMDT1, ACP5, SLC25A25, ZDHHC11B, GNPDA1, RAC1P9, TMEM205, MLF2, HIGD2A, DDX43, STX10, NRBP2, RAB13, COMMD6, DUSP8

Transcription factor: DDIT3 (DNA damage inducible transcript 3)
